Organism: Homo sapiens
Source: Harmonizome dataset CTD Gene-Chemical Interactions
Set type: chemical
Association: gene-chemical associations by manual literature curation
Measurement: association by literature curation

Genes (10):
CTNNB1, EGFR, GADD45B, IGFBP1, PPARA, TNFAIP2, TSC22D1, UGT1A9, UGT2B15, UGT2B7

Gene set: Oxazepam
A 1,4-benzodiazepinone that is 1,3-dihydro-2H-1,4-benzodiazepin-2-one substituted by a chloro group at position 7, a hydroxy group at position 3 and phenyl group at position 5. (Chemical Entities of Biological Interest Ontology, CHEBI_7823)
Link: http://ctdbase.org/detail.go?type=chem&acc=D010076
